AICDA (Homo sapiens): relations recorded in MSigDB transcription factor motif sets

AICDA has its expression controlled by CDC5L; MAZ; MEF2A; MYOD1; POU2F1; REPIN1; TFAP4; UBP1; ZEB1.